Organism: Mus musculus
Source: miEAA, miRPathDB GO Biological process mature

microRNAs (9):
mmu-miR-3080-3p, mmu-miR-369-5p, mmu-miR-450a-5p, mmu-miR-206-3p, mmu-miR-511-5p, mmu-miR-1932, mmu-miR-133b-3p, mmu-miR-532-5p, mmu-miR-713

microRNA set: cellular macromolecule biosynthetic process
